Organism: Homo sapiens
Source: Enrichr library Cancer Cell Line Encyclopedia
Set type: genes highly expressed in a cancer cell line relative to other lines
Resource: https://portals.broadinstitute.org/ccle/home

Genes (56):
- ABHD10 (abhydrolase domain containing 10, depalmitoylase)
- ADAP2 (ArfGAP with dual PH domains 2)
- CPOX (coproporphyrinogen oxidase)
- CTRL (chymotrypsin like)
- CTU2 (cytosolic thiouridylase subunit 2)
- DNAAF3 (dynein axonemal assembly factor 3)
- DNAJC27-AS1 (DNAJC27 antisense RNA 1)
- FGF19 (fibroblast growth factor 19)
- GABRD (gamma-aminobutyric acid type A receptor subunit delta)
- GRIN2B (glutamate ionotropic receptor NMDA type subunit 2B)
- HBE1 (hemoglobin subunit epsilon 1)
- HYAL6P (hyaluronidase 6, pseudogene)
- ITPRID2 (ITPR interacting domain containing 2)
- KCNQ2 (potassium voltage-gated channel subfamily Q member 2)
- KHDC1L (KH domain containing 1 like)
- KITLG (KIT ligand)
- KRT222 (keratin 222)
- KRTAP2-2 (keratin associated protein 2-2)
- LINC00326 (long independently transcribed non-coding RNA 326)
- LMTK3 (lemur tail kinase 3)
- LOC100131138
- LOC285501
- LYZL6 (lysozyme like 6)
- M1AP (meiosis 1 associated protein)
- MAGEB2 (MAGE family member B2)
- MGC14436
- MPP7 (MAGUK p55 scaffold protein 7)
- NPW (neuropeptide W)
- NTSR1 (neurotensin receptor 1)
- OR51B2 (olfactory receptor family 51 subfamily B member 2)
- OR51B4 (olfactory receptor family 51 subfamily B member 4)
- OR51B5 (olfactory receptor family 51 subfamily B member 5)
- OR51I1 (olfactory receptor family 51 subfamily I member 1)
- OR5K1 (olfactory receptor family 5 subfamily K member 1)
- PPP1R2C (PPP1R2 family member C)
- PRR22 (proline rich 22)
- PTH (parathyroid hormone)
- RAC3 (Rac family small GTPase 3)
- RCC1 (regulator of chromosome condensation 1)
- SAMD3 (sterile alpha motif domain containing 3)
- SEC14L4 (SEC14 like lipid binding 4)
- SFR1 (SWI5 dependent homologous recombination repair protein 1)
- SHISA8 (shisa family member 8)
- SLC27A6 (solute carrier family 27 member 6)
- SLC68A1 (solute carrier family 68 member 1)
- ST7-OT4 (ST7 overlapping transcript 4)
- SYTL3 (synaptotagmin like 3)
- THRAP3 (thyroid hormone receptor associated protein 3)
- TMEM52 (transmembrane protein 52)
- TNFRSF18 (TNF receptor superfamily member 18)
- TRIB1 (tribbles pseudokinase 1)
- ULBP3 (UL16 binding protein 3)
- VTI1A (vesicle transport through interaction with t-SNAREs 1A)
- WNT16 (Wnt family member 16)
- XAB2 (XPA binding protein 2)
- ZIC5 (Zic family zinc finger 5)

Gene set: HCT116 LARGE INTESTINE
